Organism: Homo sapiens
Source: Enrichr library BioPlex 2017
Set type: proteins that physically interact with the named protein or belong to its complex
Resource: http://bioplex.hms.harvard.edu/

Genes (14):
P2RX5, COMTD1, HLA-E, CLEC12A, PACC1, CHRM3, MPPE1, CHRNA9, B3GAT3, MGAT4C, SCARA3, PNKD, EPHA1, PTGER3

Gene set: PBXIP1
